Organism: Homo sapiens
Source: miEAA, GO Annotations indirect mature

microRNAs (48):
- hsa-miR-1251-3p
- hsa-miR-1275
- hsa-miR-143-3p
- hsa-miR-146a-5p
- hsa-miR-147a
- hsa-miR-149-3p
- hsa-miR-302c-3p
- hsa-miR-324-3p
- hsa-miR-3622a-5p
- hsa-miR-3665
- hsa-miR-3911
- hsa-miR-4269
- hsa-miR-4447
- hsa-miR-4472
- hsa-miR-4525
- hsa-miR-4534
- hsa-miR-4665-5p
- hsa-miR-4688
- hsa-miR-4708-5p
- hsa-miR-4710
- hsa-miR-4723-5p
- hsa-miR-4728-5p
- hsa-miR-4736
- hsa-miR-4770
- hsa-miR-486-3p
- hsa-miR-5010-5p
- hsa-miR-505-5p
- hsa-miR-520f-3p
- hsa-miR-5698
- hsa-miR-574-5p
- hsa-miR-6088
- hsa-miR-615-3p
- hsa-miR-625-5p
- hsa-miR-644a
- hsa-miR-6715b-5p
- hsa-miR-6721-5p
- hsa-miR-6743-5p
- hsa-miR-6768-5p
- hsa-miR-6785-5p
- hsa-miR-6825-5p
- hsa-miR-6867-5p
- hsa-miR-6870-5p
- hsa-miR-6883-5p
- hsa-miR-7111-5p
- hsa-miR-7855-5p
- hsa-miR-8082
- hsa-miR-8485
- hsa-miR-92a-2-5p

microRNA set: negative regulation of hydrolase activity (GO:0051346)
